Kupffer's vesicle development
Xenopus tropicalis, Gene Ontology annotations

The progression of the Kupffer's vesicle over time from its initial formation until its mature state. The Kupffer's vesicle is a small but distinctive epithelial sac containing fluid, located midventrally posterior to the yolk cell or its extension, and transiently present during most of the segmentation period.

Identifier: GO:0070121
Synonyms: KV development
Parent terms: is a animal gross anatomical part developmental process
Aspect: biological process
Evidence codes: IEA electronic annotation

Genes annotated directly (1):
- wdr18 (WD repeat domain 18): acts upstream of or within, IEA
